Primary visual area, layer 5
Mus musculus, Enrichr library Allen Brain Atlas

Set type: genes expressed above or below the brain average in a brain structure
Resource: http://www.brain-map.org/

Up-regulated or higher (301):
Ralgapb, Egr2, Cpxcr1, Or52i2, Rab11fip4, PCDHGB3, Stk35, Usp2, Ang, Ppm1m, Dtwd1, Dpp10, Rp9, Satb2, Tmem86a, Arl1, Spire1, Aurka, Smpd1, Pak5, Psmg3, Lpcat4, Ticam2, Hmgcr, Bax,
Dnai2, Fibin, Abl1, Tpt1, Zfp655, Thbs4, Zfp281, Zbed3, Il1f10, Gpank1, Ccn1, Sumo2, Zbtb45, 6430548M08Rik, Pde3b, Nos3, Dnlz, Sart1, Nr4a1, Lamc2, Cldn9, Efhd2, Vmp1, Galnt7, Pcdhb4,
Nme4, Socs3, Fuca2, Tnrc18, Adamts9, Ccdc117, Gdf7, Mapk10, Crnkl1, Trio, OR8H1, Tbc1d30, Pdlim1, Kdm1a, Trpv2, Wbp2, Heatr3, Cand2, Pcdha10, Tfpt, Hdlbp, Pqbp1, Dio2, Jsrp1, Lrrc19,
Dennd5b, Midn, Tanc2, Septin1, Rsph6a, Trak2, Map3k11, Gzma, Hrh2, Lasp1, Tmem11, Ddx50, Slc14a2, Dusp6, Grm3, Gale, Faf2, Arhgap32, Blvrb, Lratd2, Hdhd5, Sfxn3, Flrt1, Or14j1, Myl4,
Rbfa, Gnpnat1, Il17ra, Herpud1, Rfx4, Eif2ak4, Dlg1, Nop53, Chodl, Cd34, Atp1a1, Med14, Insm2, Hic1, E2f8, Cdh12, Nr4a3, Wnt9a, Timm8b, Lamb3, Bnip3l, Mtpn, Plcxd2, Hmx3, Rgl3,
Dll4, Sowahb, Aven, Mphosph6, Meis3, Arhgef7, Klf2, Frmd6, Ptn, Arl4d, Hs6st3, Stx1b, Ykt6, Nmd3, Syn1, Iyd, Ddx42, Cds1, Irs2, Acbd6, Hoxd12, Aggf1, Bysl, Foxo3, Ccl20,
Hrh1, Slamf6, Atg4c, Nrarp, Osbpl10, Pitx3, Hspa12b, Hsd17b6, Arc, Fadd, Mast3, Pcdha12, Unc13a, Rmnd5a, Per1, Tesmin, Htra2, Osbpl3, Ammecr1l, Pim3, Sytl2, Hoxc12, Atrip, Txlnb, Mras,
Hdac7, Igsf9b, Pknox2, Casz1, Rims2, Nectin3, Prag1, Slc6a16, Prrg3, Akirin1, Mall, Zfp428, Nptx2, Xab2, Cuedc1, Sort1, Rnf214, Klf4, Afap1l1, Wnt10a, Satb1, Vps72, Ptbp1, Hkdc1, Sun1,
Adrb1, Ppid, KIAA1244, Safb, Cdkn1a, Npnt, Tshb, Elovl4, Prcp, Pfkm, Tnfrsf11a, R3hdm1, Bmal1, Ly6e, Uvrag, Ccdc86, Itga8, Scn1b, Raly, Cyyr1, Osbpl11, Raph1, C17ORF59, Pop4, Sox18,
Bhlhe40, Or4k2, Pamr1, Sh3bp5l, Drp2, Or13a1, Cux2, KIAA1107, Arfip2, Fos, Mybl1, Ppp1r3b, Rorb, Or6f1, Cxadr, Stub1, Tmem44, Lemd2, Gadd45b, Chmp1a, Pabpn1l, Ier5, Ing2, Chmp4c, Polr3gl,
Crybb1, Gsc2, Gpa33, Hddc3, Adamts4, Rbsn, Dusp3, Pcdh10, Trib1, Ubtd2, Cdkl5, Cyth2, Fam117b, Ppm1l, Pex11a, Per2, Fndc3a, Slc25a43, Arhgef3, Cdc42ep3, Itgav, Nudt17, Mfsd2a, Cntn3, Yy1,
R3hdm2, Olfm1, Mical2, Irx6, Tfrc, Boll, Sgsm1, Or52b4, Psmf1, Lims2, Ifitm5, Tnfrsf19, Rcan1, Spag5, Mical3, Sema3g, Slc35b3, Erf, Sinhcaf, Coch, Vgll4, Kcnh5, Fgf1, Atp8b2, Apbb1,
Polr3h

Down-regulated or lower (300):
Aamp, Aarsd1, Abcc12, Abcc2, Abcg2, Abhd3, Abhd4, Actr5, Adam28, Adamts16, Adgrg1, Adh7, Adi1, Adora3, Ahcyl2, Aif1l, Aimp2, Akap8, Akr1d1, Aldh16a1, Aldh1l1, Amy2b, Ankfn1, Anln, Apoc2,
Apool, Aqp4, Armcx6, Arrdc1, Art4, Asb15, Ascc2, Axin1, Axl, B3gnt8, Baiap3, Bbox1, Bcs1l, Bmx, Bpifa2, C16ORF54, C1ORF74, C1ql2, C4ORF51, C9ORF85, Cachd1, Cacng5, Capn9, Carhsp1, Ccne2,
Cd247, Cd300lg, Cd320, Cd69, Cd74, Cdc50b, Cdh17, Cdk18, Chd7, Chpt1, Chrm5, Cideb, Cmtm5, Cnih2, Cnr2, Col11a1, Col5a2, Col9a1, Comtd1, Coq7, Cp, Crat, Creb3l1, CXORF23, Cyb561d2,
Cyp1b1, Cyp2e1, Dbi, Dck, Dctd, Dennd1b, Dis3l, Dlk1, Dnai7, Dnajb4, Dpysl3, Dtd1, Ech1, Elmo3, Elof1, Eml6, Enkur, Eno4, Enox2, Enpp4, Entpd2, Epm2aip1, Exosc3, Fabp5, Fads1,
Fah, Fastkd2, Fbxl4, Fcrl5, Fgfr1, Fig4, Flt1, Folr2, Fstl1, Fzd8, Galm, Gch1, Gcsh, Get1, Gfap, Gfra1, Gkap1, Glo1, Glra1, Gmps, Gpc5, Gpld1, Gpr139, Gpr171, Gpx2,
Grb10, Gsto1, Hbp1, Hck, Hcn3, Hcrtr1, Higd1a, Hmga1, Hnf4g, Hook3, Hopx, Hsd17b2, Htr2c, Ift52, Igdcc4, Igf2, Igfbp3, Il17rb, Inpp4b, Insl5, Iqcf1, Isl1, Isoc1, Itih3, Jkamp,
Kcnh8, Kctd9, Klhl24, Klk14, Ldlr, Letmd1, Lgals8, Lhfpl3, Lrig1, Lrrc27, Lrrc49, Lrsam1, Maob, Mepce, Metrn, Mettl21a, Mia2, Mlf1, Mmp15, Mmp9, Mospd1, Mpnd, Mrpl19, Msto1, Mtss1,
Mxra8, Mylk, Nans, NAT6, Nbas, Ndufaf1, Nit2, Nodal, Myc, Notch4, Npc1, Nrg4, Nrip2, Nts, Ostc, P2rx6, Pacrgl, Palb2, Panx3, Pcbd1, Pcbp3, Pde3a, Pde8a, Pdgfrl, Pgm1,
Pik3ap1, Pik3ip1, Pilra, Pknox1, Pla2g4c, Plac8, Pld2, Polr2b, Polr3e, Pou2af3, Ppp1r27, Ppp4c, Prr5l, Prrx2, Prss50, Ptpn13, Rab39a, Raf1, Rasgrp3, Rbbp6, Rbm4, Rec8, Relb, Ret, Rfk,
Rftn1, Rnf128, Rpp21, Rpp30, Rps6kl1, S100pbp, Sall3, Samd14, Samhd1, Scand1, Scara5, Scpep1, Sdc4, Selenop, SERPINB1, Spp1, Sgpp1, Sigirr, SIGLEC8, Slc16a4, Slc17a6, Slc22a12, Slc35a3, Slc39a12, Slc5a3, Slc6a13,
Slc6a19, Slc8a3, Sms, Sned1, Snx22, Sparc, Srebf1, Srprb, Stab1, Stambpl1, Styxl1, SULT1C3, Tanc1, Tapbp, TAS2R16, Tbxas1, Tcea3, Me1, Tcta, Tfpi, Tgds, Timcc, Tmem106c, Tmem176a, Tmem186,
Tmprss11a, Tmprss6, Top3a, Tppp3, Tspan4, Txnip, Txnrd3, Tyk2, Ube2q2, Ublcp1, Upk1b, Usp18, Vasp, Vav1, Vps4b, Vps50, Wdr55, Ythdf2, Zbtb20, Zbtb7c, Zfand2a, Zfp608, Zmpste24, Zng1
